# ZNF195 (zinc finger protein 195)

Organism: Homo sapiens
Source: ChEA3, Enrichr query co-occurrence library
Content: the 300 genes that most often appear with the factor in gene lists submitted for enrichment analysis

Co-occurring genes (298):
NCOA3, BHLHE40, EGR1, POLR1B, MTF2, CHEK2, PXDN, LRIG1, PDPK1, BCLAF1, PMAIP1, HOOK2, HNRNPU, POLR1G, DMTF1, DDIT4, TIA1, MATR3, AURKB, EPRS1, SERPINB8, HOOK1, CELSR1, ATF3, HHAT,
ZNF92, SINHCAF, COLEC11, CTDSP2, TCF7L2, LRP8, CD44, CENPF, LUC7L3, PODXL, ZNF107, ZNF91, SOX4, LCOR, DDR2, GNPDA1, ZNF33A, ID3, ZNF33B, GDF15, PKN1, CHD9, SLTM, NRIP1, ZNF302,
RBM39, ZNF254, JARID2, SRSF3, ZNF680, SLC38A1, PTBP2, FOS, PRNP, ASPH, BPTF, BCL11A, HNRNPH1, VEGFA, FNBP1L, USP1, DEK, CDC7, MDM2, MRPS7, ZNF138, ADNP, TRAF3, MELTF, MBTD1,
HSPH1, ADD3, ZNF644, PARP1, MBNL1, JUN, TAF1D, CKS2, ZNF267, EZH2, WEE1, MSH2, ZMAT3, TOP2A, NOL8, RBM25, VCAN, SRSF7, ZMYM2, ZZZ3, PSIP1, NAV2, DPYSL2, ASPM, NUSAP1,
PNISR, ASNS, HNRNPC, SACS, PHF3, RRP15, SLC38A2, MCM3, GADD45A, MAT2A, SENP6, ENAH, ID1, NUCB2, TMPO, PNN, CCNB1IP1, DUSP6, PRP4K, DLGAP5, CXADR, MIS18BP1, LBR, RSRC2, SYTL2,
DHX15, BAZ2B, FZD9, PGF, KLHL24, SMIM29, ZFP36L2, SMC3, ZNF655, NAP1L1, NASP, TFAM, PHLDA1, ABCB1, KIF11, ZNF708, PLPPR3, SYNE2, SMC4, ZNF638, HNRNPA2B1, ZNF281, CDKN1A, MLF2, SMAD3,
IFRD1, BTG2, PTP4A1, ZNF292, TCF12, EFNA2, JMJD1C, CDK1, U2SURP, ZNF268, PMS1, PPIG, NAA15, HMGB1, CHORDC1, TNPO1, GATD3, RESF1, RGS2, AURKA, SMARCAD1, NFAT5, NEDD4L, ZNF121, PKM,
ZEB1, RND3, MARCKSL1, SIRT1, RO60, PFKFB3, CDK6, PHIP, RFX7, ARRDC3, TRIM33, MCM2, AEN, MSH6, ARHGAP12, RNF138, PSAT1, ZNF84, MEIS2, RRM1, BRCA1, KTN1, LARP4, BCL6, FANCA,
FXR1, SRSF10, TPM1, FDFT1, CREM, LMNB1, ZMYND8, CENPE, HMGB2, IP6K2, DNA2, PRIM1, NUP153, TMTC4, FEM1C, ZNF675, ITM2C, PRRC2C, PRPF38B, ARID4B, GNL3, TTC3, HMGCS1, ZNF493, NR5A1,
RCOR3, ECT2, SFPQ, FGFR1, SESN1, G3BP1, WSB1, KPNA2, INTS6, EIF4A2, ZNF12, ZNF721, ZNF273, POU2F1, CSE1L, NFIB, CREBZF, HMMR, SLC4A7, GCH1, PAXBP1, KIF20B, ZNF146, AGPAT5, MBD1,
RFWD3, HSP90AA1, YPEL5, FHL2, IVNS1ABP, PCNA, DNAJC2, UGP2, BAZ1A, IDI1, GOLGB1, LARS1, RSRP1, ABL2, CPNE1, ADM, POPDC1, RAI14, KIF21A, RTN3, FASN, PANK1, ZBED5, SF3B1, FLNB,
NOP56, CCNL2, YTHDF2, NETO2, REV3L, KRR1, AMD1, HELLS, ARHGAP42, NUCKS1, SLC7A11, SRSF11, SERBP1, CEBPZ, SYNCRIP, ZBTB24, FANCL, RRM2, ANKRD12, KMT5B, EDRF1, AHCTF1, DEPDC1
